Phenotype: cytokinesis in presence of assembled mitotic spindle
Species: Schizosaccharomyces pombe
Database: PomBase single-locus phenotype annotations
Description: A cellular process phenotype observed in the vegetative growth phase of the life cycle in which cytokinesis takes place before the mitotic spindle has disassembled. As a result, the contractile ring cuts through the spindle.
Identifier: FYPO:0004882
Synonyms: cytokinesis in presence of assembled mitotic spindle during vegetative growth; cytokinesis in presence of assembled spindle during mitotic cell cycle; mitotic spindle cut by actomyosin contractile ring
Parent terms: is a abnormal cytokinesis during vegetative growth

Genes whose perturbation gives this phenotype (1):
- imp1 (importin alpha family nuclear import signal receptor adaptor Imp1): imp1delta (deletion, microscopy) PMID:25963819
